inner ear receptor cell differentiation
Gallus gallus, Gene Ontology annotations

The process in which relatively unspecialized cells, acquire specialized structural and/or functional features of inner ear receptor cells. Inner ear receptor cells are mechanorecptors found in the inner ear responsible for transducing signals involved in balance and sensory perception of sound.

Identifier: GO:0060113
Synonyms: inner ear hair cell differentiation
Parent terms: is a mechanoreceptor differentiation; part of inner ear development
Child terms with annotated genes: inner ear auditory receptor cell differentiation (10); vestibular receptor cell differentiation (1); inner ear receptor cell development (13); inner ear receptor cell fate commitment (1); inner ear receptor cell differentiation involved in inner ear sensory epithelium regeneration (2)
Aspect: biological process
Evidence codes: IEA electronic annotation

Genes annotated directly (1):
- USH2A (usherin): involved in, IEA

Further genes annotated to more specific terms (19):
ATP8B1, CLRN2, FGF2, GABRA5, GABRB3, GATA3, GRXCR1, IFT88, JAG1, JAG2, KCNQ1, MYO3B, MYO6, PAFAH1B1, PDZD7, RARB, TSKU, USH1C, WHRN
